Organism: Caenorhabditis elegans
Source: Alliance of Genome Resources disease annotations
Evidence codes: IEA electronic annotation

Associated genes (1):
- ina-1 (Integrin alpha ina-1): implicated via orthology, IEA based on ITGA7 (Hsa), Itga7 (Mmu)

Disease: congenital muscular dystrophy due to integrin alpha-7 deficiency
A congenital muscular dystrophy characterized by autosomal recessive inheritance that has material basis in compound heterozygous mutation in the ITGA7 gene on chromosome 12q13.
Identifier: DOID:0110639
Synonyms: congenital muscular dystrophy due to ITGA7 deficiency; congenital muscular dystrophy, ITGA7-related; congenital muscular dystrophy with integrin alpha-7 deficiency; congenital muscular dystrophy with ITGA7 deficiency; congenital myopathy due to Integrin Alpha-7 deficiency
Parent terms: is a congenital muscular dystrophy; is a autosomal recessive disease
